Heart disease
Rattus norvegicus, miEAA, MNDR mature

microRNAs (6):
- rno-miR-133a-3p
- rno-miR-16-5p
- rno-miR-22-3p
- rno-miR-223-3p
- rno-miR-29b-3p
- rno-miR-433-3p
